male physiology variant
Caenorhabditis elegans, WormBase phenotype annotations

Animals exhibit variations in any physical or chemical process required to carry out male-specific activities or to be able to perceive and respond to male-specific stimuli compared to control.

Identifier: WBPhenotype:0000928
Parent terms: is a sexually dimorphic physiology variant
Child terms with annotated genes: mating plug production variant (2)

Genes whose perturbation gives this phenotype (2):
- ceh-10 (Homeobox protein ceh-10): (allele) WB:WBVar00249805
- polq-1 (DNA polymerase theta): (allele) WB:WBVar00249805

Further genes annotated to more specific terms (2):
- plep-1 (UNC93-like protein MFSD11)
- plg-1 (copulatory PLuG formation)
